GFOD1-AS1
Homo sapiens, Enrichr library lncHUB lncRNA Co-Expression

Set type: genes whose expression correlates most with the named gene across public RNA-seq samples
Resource: https://amp.pharm.mssm.edu/lnchub/

Genes (100):
DUSP7, SACK1D, SOWAHC, NOD2, IL36RN, FBXL18, SPRR1B, KRT6B, ZNF185, KRT16, PPP2R2C, IFFO2, BNC1, SDR9C7, GJB5, ZNF750, TUBA4A, RPS6KA4, GJB6, KLK9, EPGN, SACK1C, IVL, GSDMC, PITPNM3,
MAPKBP1, SACK1G, LYPD3, MAPK6, EPPK1, EHBP1L1, PLA2G4E, POTEE, CEACAM19, CRYBG2, SLC10A6, KRT5, RNF222, CERS3, TMEM154, TGM1, PGAM4, CLCA2, DENND2C, RAET1L, BICD2, NDEL1, CNFN, KRT6C, IL1RN,
PKP3, PLEC, KRT76, KLC3, LTB4R2, ALOXE3, DSP, MXD1, SPRR2D, DSC3, SPRR1A, DSG3, FGFBP1, TMEM40, KRT3, SERPINB5, KRT6A, MICALL1, GJB3, ADGRF4, GJB2, KLK10, KRT72, SAMD9, LYPD5,
SFN, MAP7D1, SPRR2A, AHNAK2, KLK8, SACK1B, TENM2, FAT2, KRT75, GNA15, NIPAL4, RNASE7, IPPK, RCOR1, GFOD1, KRT14, PGLYRP3, SBSN, PKP1, SOX15, TRIM29, DSC2, PERP, P2RY2, TRPV3
